GO term: regulation of neuron differentiation
Species: Homo sapiens
Database: Gene Ontology annotations
Description: Any process that modulates the frequency, rate or extent of neuron differentiation.
Identifier: GO:0045664
Parent terms: is a regulation of cell differentiation
Regulates: regulates neuron differentiation
Child terms with annotated genes: regulation of neuron maturation (4); regulation of mechanoreceptor differentiation (4); negative regulation of neuron differentiation (37); positive regulation of neuron differentiation (61); regulation of photoreceptor cell differentiation (5); regulation of amacrine cell differentiation (3); regulation of dopaminergic neuron differentiation (8); regulation of forebrain neuron differentiation (3)
Aspect: biological process
Evidence codes: IBA biological aspect of ancestor; IEA electronic annotation; IGI genetic interaction; IMP mutant phenotype; ISS sequence or structural similarity; NAS non-traceable author statement

Genes annotated directly (20):
- YWHAH (tyrosine 3-monooxygenase/tryptophan 5-monooxygenase activation protein eta): involved in, ISS
- LTK (leukocyte receptor tyrosine kinase): involved in, IBA
- WDR62 (WD repeat domain 62): involved in, IEA
- CDK5R1 (cyclin dependent kinase 5 regulatory subunit 1): involved in, NAS PMID:10721722
- YWHAG (tyrosine 3-monooxygenase/tryptophan 5-monooxygenase activation protein gamma): involved in, IMP PMID:11824616
- BIN1 (bridging integrator 1): involved in, IMP PMID:10412034
- SIX1 (SIX homeobox 1): involved in, ISS
- CDK5RAP2 (CDK5 regulatory subunit associated protein 2): involved in, NAS PMID:10721722
- NREP (neuronal regeneration related protein): involved in, IBA; IEA
- ROCK1 (Rho associated coiled-coil containing protein kinase 1): involved in, IGI with OPHN1 (results in morphogenesis of cerebral cortex neuron) PMID:27160703
- MOSMO (modulator of smoothened): involved in, ISS; IEA
- ALK (ALK receptor tyrosine kinase): involved in, IBA
- FGF20 (fibroblast growth factor 20): involved in, IEA
- NLGN1 (neuroligin 1): involved in, ISS
- RELN (reelin): involved in, NAS PMID:28887403
- CASZ1 (castor zinc finger 1): involved in, IBA
- METTL14 (methyltransferase 14, N6-adenosine-methyltransferase non-catalytic subunit): involved in, IEA
- CDK5RAP3 (CDK5 regulatory subunit associated protein 3): involved in, NAS PMID:10721722
- ID2 (inhibitor of DNA binding 2): acts upstream of negative effect, ISS
- CDK5RAP1 (CDK5RAP1 mitochondrial tRNA methylthiotransferase): involved in, NAS PMID:10721722

Complexes and other annotated entities (1):
- Reelin complex: involved in, NAS PMID:28887403

Further genes annotated to more specific terms (100):
MED1 FOXO3 RAP1GAP DLX2 LRRK2 ARHGEF2 REST SLC6A4 DKK1 HEY1 BCL11A EDNRB SOX11 EPO ASCL1 GDF5 CPNE1 MAP3K13 APP MIR511 NOTCH1 CALR NCOA1 MAP1B SIN3A
DTX1 SFRP2 DLX1 SOX9 DISP3 GATA2 GDPD5 HOXD3 PTBP1 NGF NEUROG1 IMPACT MEF2C BRINP2 S100B ZEB1 CNTN4 SFRP1 TIAM1 BRINP1 ATOH1 BMP7 BRINP3 SIX3 TRPC5
MIR146A TRIM32 ADRA2B MMD2 NBL1 CXCL12 ADRA2C TCF3 HEYL FGFR1 ESRP1 SHH ECT2 HES1 BEND6 WNT3A DIXDC1 TUNAR RARA RHOA SH3GL3 SHOC2 TUG1 BMP2 DLL1
MMD GSK3B MIR137 KCTD11 SOX3 VWC2 B2M GDF11 POU4F2 NEUROG3 PCP4 ZC4H2 NKX2-5 RAB37 NEUROD2 NEUROD1 TCF4 HES5 EIF2AK4 NRCAM MAG DMD SOX2 RMP64 PROX1
